Organism: Mus musculus
Source: Mouse Genome Informatics, Mammalian Phenotype annotations of single-gene genotypes

Genes whose perturbation gives this phenotype (1):
- Sc5d (sterol-C5-desaturase): Sc5d<tm1Fdp>/Sc5d<tm1Fdp> PMID:12812989

Phenotype: abnormal mandibular dental arch morphology
any structural anomaly of the dental arch formed by the teeth of the mandible (lower jaw bone)
Identifier: MP:0030256
Synonyms: abnormal inferior dental arch morphology; abnormal lower dental arch morphology
Parent terms: is a abnormal dental arch morphology
